Organism: Homo sapiens
Source: ChEA3, GTEx co-expression library
Content: the 300 genes whose expression follows the factor's most closely across GTEx samples

Co-expressed genes (300):
MIR9-3HG IGLON5 KCTD2 SKOR2 SLF1 TRIM37 TDRKH SLC1A6 RAC3 ARHGEF33 ABCG4 SBK1 PVALB ATP6V1G2 TLCD3B GRID2 SEC61A2 ELAVL2 GRIA4 SNAP91 CDH18 NOS1AP CA10 ZNF653 POLB
GDPD1 NRXN2 FAM135B FAM241B SPOCK2 LINC02552 STMN2 GPRIN1 APBA2 SH3GL2 NDRG3 SLX4 ZNF821 FSD1 BEND6 FAM216A PODXL2 CDH22 FRS3 PHTF1 ACSL6 KLC2 LINC02693 CACNG2 IQSEC3
CACNA1B GRM1 PCDHA9 NDRG4 OPCML PRKCZ BSN MAPK8IP2 NRIP3 KLC1 IGDCC3 PTPRR CDH10 STX1B TCEAL5 AMPH HPCAL1 VPS53 LETM2 RIMS1 KCNQ2 TCEAL6 AP3B2 SNAP25 GPR137C
ADAM11 SLC12A5 MAST1 CPLX2 SEZ6L SLC4A1AP RASGRF1 DGCR5 NEUROD2 STMN1 MEGF11 SPTAN1 GNG13 KIAA0513 TMEM151B IGSF21 RTN4R HTR5A ADD2 KCNC1 CAMK2N2 GPR162 MAP7D2 FAM131B STXBP1
AMER3 SRGAP3 NAP1L3 MADD SYNGR1 SYT3 CCDC177 GFY TMEM132E SMIM18 ELAVL3 PPP1R17 RNFT2 MLLT11 RAB3IP RIT2 DOC2A NMNAT2 HPRT1 SLC8A2 TTC9B SPTBN4 GABRA1 SMIM13 PCDHGC4
CDK16 KCTD8 RTN1 DIRAS2 MTMR9 SV2A AAK1 SNCB DNM3 DCTN1 RHBDL1 MAPT EPB41L3 SYNJ1 PARD6A PGP RNF8 PABPC1L2A FAM169A EZHIP CCDC184 NHLH2 ABCB9 BTBD18 SYT4
GALNT9 RPS6KL1 PCDHA8 EVI5L CACNA1G SAMD14 TMEM229B NECAP1 CLVS2 KIF3A TTLL1 PTPN4 CDYL2 SRRM4 CELF4 ATP1A3 METTL6 NPTX1 OTUD7A DISP2 KCND2 PANX2 TSPAN5 TUBB4A UNC80
TRIM67 DNM1 GOLGA7B CALM1 LSM14B SYP ENO2 NAPB SCNN1D YPEL4 ASIC2 CPNE9 MAP3K9 C1orf146 FSTL5 KIF5C CDK5R1 BSPH1 LHFPL4 CARMIL3 AKAIN1 KBTBD6 PAK1 ATP8A2 RALYL
TRIM46 NAP1L2 SV2B GABRB2 FBXL19 TRPM3 CLSTN3 PCDHA1 FABP7 GABBR2 GALNT13 GABRD CELSR3 KCNJ9 SRPK2 PAFAH1B3 LGALS16 LRRC37B ADAM22 MYO5A TRIM9 CALN1 PCLO SYT9 GDAP1L1
CEP15 MYT1L-AS1 AGAP2 WSCD1 KCNK9 RIPPLY2 ZIC5 PABPC1L2B MAGEE2 ATP6V0A1 SRSF12 PPM1H GRIK2 MYT1 ANKRD13B C14orf132 SCAMP5 RAB39B SULT4A1 PITHD1 CTNNA1 TMEM109 SHANK1 SYNGR3 EIF4E
NSMCE4A CACNG7 MICAL2 UBASH3B MMP24 NDUFA6-DT KCNT1 MAPK9 ZNF385C SEPTIN3 RNF182 HPCAL4 PPIP5K1 LASP1NB TMEM59L RETREG2 ACTL6B PAK5 ARHGDIG MPP2 PCBP3 ATP2B3 NOL4 SCN2B CEND1
CNTN1 KCNAB3 ASIC3 UNC13C SKOR1 CAMKK2 STXBP5L HECW1 B4GALNT1 TMEM266 ATP6V1A TRIM17 FAM153CP APBB1 SLC6A7 AP3M2 ATP2B2 REEP2 KRT222 TLX3 XKR7 PAFAH1B1 GLRA2 TERF2 SCN2A

Transcription factor: HES3 (hes family bHLH transcription factor 3)
